Organism: Homo sapiens
Source: Enrichr library CellMarker 2024
Set type: marker genes of a cell type
Resource: http://bio-bigdata.hrbmu.edu.cn/CellMarker/

Genes (15):
- IFITM3 (interferon induced transmembrane protein 3)
- IFITM2 (interferon induced transmembrane protein 2)
- PRDM1 (PR/SET domain 1)
- NANOS2 (nanos C2HC-type zinc finger 2)
- PUM2 (pumilio RNA binding family member 2)
- DPPA3 (developmental pluripotency associated 3)
- GARS1 (glycyl-tRNA synthetase 1)
- SOX2 (SRY-box transcription factor 2)
- SMAD5 (SMAD family member 5)
- PRDM14 (PR/SET domain 14)
- POU2F1 (POU class 2 homeobox 1)
- FUT4 (fucosyltransferase 4)
- IFITM1 (interferon induced transmembrane protein 1)
- SMAD4 (SMAD family member 4)
- SLC2A3 (solute carrier family 2 member 3)

Gene set: Primordial Germ Cell Undefined Human
